Organism: Homo sapiens
Source: miEAA, NPInter mature

microRNAs (79):
- hsa-miR-4310
- hsa-miR-125b-2-3p
- hsa-miR-548k
- hsa-miR-2052
- hsa-miR-664a-3p
- hsa-miR-622
- hsa-miR-203a-3p
- hsa-miR-4282
- hsa-miR-944
- hsa-miR-377-3p
- hsa-miR-3146
- hsa-miR-421
- hsa-miR-26a-1-3p
- hsa-miR-1207-3p
- hsa-miR-548l
- hsa-miR-340-3p
- hsa-miR-4330
- hsa-miR-488-3p
- hsa-miR-3163
- hsa-miR-519e-3p
- hsa-miR-3145-3p
- hsa-miR-212-3p
- hsa-miR-105-3p
- hsa-miR-508-3p
- hsa-miR-2054
- hsa-miR-7-1-3p
- hsa-miR-26a-2-3p
- hsa-miR-22-3p
- hsa-miR-183-3p
- hsa-miR-153-3p
- hsa-miR-411-3p
- hsa-miR-873-5p
- hsa-miR-1292-5p
- hsa-miR-576-3p
- hsa-miR-145-3p
- hsa-miR-29b-2-5p
- hsa-miR-548n
- hsa-miR-548b-3p
- hsa-miR-7-2-3p
- hsa-miR-3140-3p
- hsa-miR-588
- hsa-miR-1204
- hsa-miR-548a-5p
- hsa-miR-656-3p
- hsa-miR-1298-5p
- hsa-miR-548i
- hsa-miR-802
- hsa-miR-548j-5p
- hsa-miR-3160-3p
- hsa-miR-607
- hsa-miR-1267
- hsa-miR-27b-3p
- hsa-miR-325
- hsa-miR-107
- hsa-miR-548h-5p
- hsa-miR-590-3p
- hsa-miR-630
- hsa-miR-559
- hsa-miR-144-3p
- hsa-miR-515-3p
- hsa-miR-127-3p
- hsa-miR-548d-3p
- hsa-miR-4277
- hsa-miR-142-3p
- hsa-miR-134-5p
- hsa-miR-589-3p
- hsa-miR-367-3p
- hsa-miR-126-3p
- hsa-miR-548c-3p
- hsa-miR-132-3p
- hsa-miR-889-3p
- hsa-miR-548w
- hsa-miR-936
- hsa-miR-103a-2-5p
- hsa-miR-4276
- hsa-miR-628-3p
- hsa-miR-4280
- hsa-miR-27a-3p
- hsa-miR-187-3p

microRNA set: BNIP3
